Relations of Homo sapiens ZNF454 in curated interaction databases, through Pathway Commons

ZNF454 interacts with ABCD3 (BioGRID) [PMID 22939629]; SRSF3 (BioGRID) [PMID 22939629]; UQCRFS1 (BioGRID) [PMID 22939629]; VDAC2 (BioGRID) [PMID 22939629].